GCC1 (Homo sapiens): relations recorded in curated interaction databases

GCC1 interacts with ABI2 (IntAct/BioGRID) [PMID 25416956, 29892012]; AMOTL2 (IntAct/BioGRID/HPRD) [PMID 16189514, 31515488]; APP (BioGRID) [PMID 21832049]; ARL1 (BioGRID) [PMID 12972563, 35844135]; ATF2 (BIND) [PMID 15546613]; ATF4 (IntAct/BioGRID) [PMID 25416956, 32296183]; ATG9A (BioGRID) [PMID 34369648]; ATN1 (IntAct/BioGRID/HPRD) [PMID 16713569]; ATP6V1B2 (BioGRID) [PMID 26344197]; ATP6V1H (IntAct) [PMID 27107014]; B3GAT1 (BioGRID) [PMID 34079125]; BET1 (IntAct/BioGRID) [PMID 29568061]; BIRC2 (IntAct/BioGRID) [PMID 25416956, 32296183]; BRCA1 (BioGRID) [PMID 25184681]; BTN2A1 (HPRD) [PMID 16189514]; C1orf94 (IntAct/BioGRID) [PMID 21516116, 25416956]; CAPN10 (HPRD) [PMID 16189514]; CAV1 (BioGRID) [PMID 34079125]; CCDC33 (BioGRID) [PMID 32296183]; CCDC85B (IntAct/BioGRID/HPRD) [PMID 16189514]; CDC5L (IntAct) [PMID 31413325]; CEP57 (IntAct/BioGRID) [PMID 21516116, 25416956, 31515488, 32296183]; CEP70 (IntAct/BioGRID) [PMID 25416956, 32296183]; CFTR (IntAct) [PMID 36012204]; COIL (IntAct/BioGRID/HPRD) [PMID 16713569].
GCC1 interacts with CPSF7 (IntAct/BioGRID/HPRD) [PMID 16189514]; DISC1 (IntAct/BioGRID) [PMID 32296183]; DNAJA3 (IntAct/BioGRID) [PMID 25416956]; E2F1 (BIND) [PMID 11799067]; E2F4 (BIND) [PMID 11799067, 15525513, 15782160]; EBAG9 (BioGRID) [PMID 34079125]; ELOVL5 (BioGRID) [PMID 34079125]; FAM83A (IntAct/BioGRID) [PMID 32296183]; FBF1 (IntAct/BioGRID) [PMID 16189514, 26638075]; FBXO28 (IntAct/BioGRID) [PMID 32296183]; FIGNL1 (IntAct/BioGRID) [PMID 32296183]; FLI1 (BIND) [PMID 15735734]; FOSL1 (IntAct/BioGRID) [PMID 32296183]; GAS8 (IntAct/BioGRID) [PMID 32296183]; GCM1 (BIND) [PMID 15864327]; GJA1 (BioGRID) [PMID 34079125]; GLI1 (IntAct/BioGRID) [PMID 25416956]; GOLGA1 (BioGRID) [PMID 34079125]; GOLGA2 (IntAct/BioGRID) [PMID 25416956, 32296183]; GTF2I (IntAct/BioGRID) [PMID 24722188]; HDX (IntAct/BioGRID) [PMID 32296183]; HRAS (BioGRID) [PMID 30639242]; ICA1L (IntAct/BioGRID) [PMID 32296183]; IKBKG (BioGRID) [PMID 21988832]; ITSN1 (BioGRID) [PMID 22558309].
GCC1 interacts with JPH4 (IntAct/BioGRID) [PMID 28514442, 33961781]; JUN (BIND) [PMID 15546613]; KATNAL1 (IntAct/BioGRID) [PMID 32296183]; KDM1A (IntAct/BioGRID) [PMID 32296183]; KIAA0753 (IntAct/BioGRID) [PMID 25416956]; KIAA1217 (IntAct/BioGRID) [PMID 16189514]; KIF5B (IntAct/BioGRID) [PMID 32296183]; KMT2A (BIND) [PMID 15960974]; LCA5 (IntAct/BioGRID) [PMID 32296183]; LLGL2 (IntAct/BioGRID) [PMID 26496610]; LNPEP (IntAct/BioGRID) [PMID 26496610]; LZTS2 (IntAct/BioGRID) [PMID 25416956]; MCRS1 (IntAct/BioGRID) [PMID 19060904, 31515488]; MED4 (IntAct/BioGRID) [PMID 32296183]; MEOX1 (IntAct/BioGRID) [PMID 32296183]; MID2 (IntAct/BioGRID) [PMID 32296183]; MTHFD2 (BioGRID) [PMID 22939629]; NAB2 (IntAct/BioGRID) [PMID 25416956]; NAV1 (IntAct/BioGRID) [PMID 25416956, 32296183]; NECAB2 (IntAct/BioGRID) [PMID 25416956]; NINL (IntAct/BioGRID) [PMID 16189514]; NLRP7 (BioGRID) [PMID 33838681]; OIP5 (IntAct/BioGRID) [PMID 25416956]; PAK5 (IntAct/BioGRID) [PMID 25416956]; POLR2A (BIND) [PMID 15899964].
GCC1 interacts with PPP1R18 (IntAct/BioGRID) [PMID 32296183]; PPP1R27 (IntAct/BioGRID) [PMID 32296183]; PRKN (BioGRID) [PMID 35256949]; PRPF18 (IntAct/BioGRID) [PMID 32296183]; PRPF19 (IntAct/BioGRID) [PMID 28514442, 33961781]; RAB7A (BioGRID) [PMID 34432599]; RALBP1 (IntAct/BioGRID) [PMID 28514442, 33961781]; RBL2 (BIND) [PMID 15525513]; RUNX1 (IntAct/BioGRID) [PMID 32296183]; SCOC (IntAct/BioGRID) [PMID 28514442, 33961781]; SIGMAR1 (HPRD) [PMID 16189514]; SIM2 (BIND) [PMID 11782478]; SMARCA2 (IntAct/BioGRID) [PMID 21653829]; SMARCD1 (BioGRID) [PMID 21988832]; SMC1A (IntAct/BioGRID) [PMID 26496610]; SPOP (IntAct/BioGRID) [PMID 21516116]; STARD3 (HPRD) [PMID 16189514]; STX6 (BioGRID) [PMID 34079125]; SUZ12 (BIND) [PMID 15225548]; TAF1 (BIND) [PMID 15899964]; TFIP11 (IntAct/BioGRID) [PMID 25416956]; TGOLN2 (IntAct/BioGRID) [PMID 29568061]; TINF2 (IntAct/BioGRID) [PMID 26496610]; TLE5 (IntAct/BioGRID) [PMID 32296183]; TMEM132A (IntAct/BioGRID) [PMID 26496610].
GCC1 interacts with TMEM17 (IntAct/BioGRID) [PMID 26638075]; TMEM170A (BioGRID) [PMID 33961781]; TP53BP2 (BioGRID) [PMID 32296183]; TRIM29 (IntAct/BioGRID) [PMID 16189514]; TRIM50 (IntAct/BioGRID) [PMID 32296183]; TRIM67 (BioGRID) [PMID 36215168]; TSC1 (IntAct/BioGRID) [PMID 21653829]; USHBP1 (IntAct/BioGRID/HPRD) [PMID 16189514]; UTP14C (IntAct/BioGRID) [PMID 32296183]; VIRMA (BioGRID) [PMID 29507755]; XIAP (IntAct/BioGRID) [PMID 32296183]; XRCC1 (IntAct/BioGRID) [PMID 26496610]; ZC4H2 (IntAct/BioGRID) [PMID 32296183]; ZFP90 (IntAct/BioGRID) [PMID 32296183]; ZFPL1 (BioGRID) [PMID 34079125]; ZNF276 (IntAct/BioGRID) [PMID 21516116, 25416956].